Abnormality Of The Labia
Homo sapiens, Harmonizome dataset DisGeNET Gene-Disease Associations

An anomaly of the labia, the externally visible portions of the vulva. (Human Phenotype Ontology, HP_0000058)

Link: https://www.disgenet.org/browser/0/1/0/C4025892
Set type: disease
Association: gene-disease associations curated from genetic association studies
Measurement: genetic association by data aggregation from genome-wide association and other genetic association studies

Genes (11):
WT1, VAMP7, GATA4, ZFPM2, DMRT3, WWOX, SOX9, NR0B1, SRY, NR5A1, MAP3K1
